GO term: ketone body catabolic process
Species: Homo sapiens
Database: Gene Ontology annotations
Description: The chemical reactions and pathways resulting in the breakdown of ketone bodies, any one of the three substances: acetoacetate, D-3-hydroxybutyrate (beta-hydroxybutyrate) or acetone. Ketone bodies can be used as an energy source as an alternative to glucose. Utilization of ketone bodies in peripheral tissues involves conversion of acetoacetate to acetoacetyl-CoA, which is then converted to two molecules of acetyl-CoA.
Identifier: GO:0046952
Synonyms: ketolysis; ketone body breakdown; ketone body catabolism; ketone body degradation; utilization of ketone bodies
Parent terms: is a small molecule catabolic process; is a fatty acid derivative catabolic process
Aspect: biological process
Evidence codes: IDA direct assay; IEA electronic annotation; IMP mutant phenotype

Genes annotated directly (4):
- ACAT1 (acetyl-CoA acetyltransferase 1): involved in, IMP (occurs in fibroblast) PMID:1979337
- ADHFE1 (alcohol dehydrogenase iron containing 1): involved in, IDA PMID:16435184
- OXCT1 (3-oxoacid CoA-transferase 1): involved in, IMP PMID:9671268; IEA
- OXCT2 (3-oxoacid CoA-transferase 2): involved in, IEA
